Organism: Rattus norvegicus
Source: Rat Genome Database disease ontology annotations
Evidence codes: ISO sequence orthology

Genes annotated directly (1):
- Ppp3ca (protein phosphatase 3 catalytic subunit alpha): ISO from OMIM; ISO from ClinVar PMID:17576681

Disease: developmental and epileptic encephalopathy 91
A developmental and epileptic encephalopathy characterized by onset of refractory multifocal seizures in the first weeks or years of life, delayed psychomotor development, poor or absent speech, and severe to profound intellectual disability that has material basis in heterozygous mutation in the PPP3CA gene on chromosome 4q24.
Identifier: DOID:0080472
Synonyms: DEE91; IECEE1; infantile or early childhood epileptic encephalopathy 1
Parent terms: is a autosomal dominant disease; is a developmental and epileptic encephalopathy
